CREB3L3
Homo sapiens, Harmonizome dataset Pathway Commons Protein-Protein Interactions

cAMP responsive element binding protein 3-like 3. This gene encodes a member of the basic-leucine zipper family and the AMP-dependent transcription factor family. The encoded protein is localized to the endoplasmic reticulum and acts as a transcription factor activated by cyclic AMP stimulation. The encoded protein binds the cyclic AMP response element (CRE) and the box-B element and has been linked to acute inflammatory response, hepatocellular carcinoma, triglyceride metabolism, and hepcidin expression. Alternative splicing results in multiple transcript variants. [provided by RefSeq, Dec 2012] (NCBI Entrez Gene Database, 84699)

Link: http://www.ncbi.nlm.nih.gov/gene/84699
Set type: interacting protein
Association: protein-protein associations from low-throughput or high-throughput protein-protein interaction data
Measurement: association by data aggregation

Genes (22):
- CREBZF (CREB/ATF bZIP transcription factor)
- CEBPG (CCAAT enhancer binding protein gamma)
- BATF3 (basic leucine zipper ATF-like transcription factor 3)
- PELI2 (pellino E3 ubiquitin protein ligase family member 2)
- RIOK3 (RIO kinase 3)
- PRKAR2A (protein kinase cAMP-dependent type II regulatory subunit alpha)
- PRKAR1B (protein kinase cAMP-dependent type I regulatory subunit beta)
- CREM (cAMP responsive element modulator)
- CREB3 (cAMP responsive element binding protein 3)
- ATF6 (activating transcription factor 6)
- BAD (BCL2 associated agonist of cell death)
- CREB3L1 (cAMP responsive element binding protein 3 like 1)
- PRKAR1A (protein kinase cAMP-dependent type I regulatory subunit alpha)
- PRKACB (protein kinase cAMP-activated catalytic subunit beta)
- PRKAR2B (protein kinase cAMP-dependent type II regulatory subunit beta)
- USP7 (ubiquitin specific peptidase 7)
- NFIL3 (nuclear factor, interleukin 3 regulated)
- PRKACA (protein kinase cAMP-activated catalytic subunit alpha)
- KPNA2 (karyopherin subunit alpha 2)
- CREB3L4 (cAMP responsive element binding protein 3 like 4)
- PRKACG (protein kinase cAMP-activated catalytic subunit gamma)
- KHDRBS1 (KH RNA binding domain containing, signal transduction associated 1)
